# hematopoietic stem cell migration

Organism: Danio rerio
Source: Gene Ontology annotations
Aspect: biological process
Evidence codes: IGI genetic interaction; IMP mutant phenotype

The orderly movement of a hematopoietic stem cell from one site to another. A hematopoietic stem cell is a cell from which all cells of the lymphoid and myeloid lineages develop, including blood cells and cells of the immune system.

Genes annotated directly (3):
- bmi1a (BMI1 proto-oncogene, polycomb ring finger a): acts upstream of or within, IMP PMID:21828130
- myb (MYB proto-oncogene, transcription factor): acts upstream of or within, IGI with ZFIN:ZDB-GENO-130204-7, ZFIN:ZDB-MRPHLNO-051028-2 PMID:21856868
- selp (selectin P): acts upstream of or within, IMP PMID:25931248

Identifier: GO:0035701
Synonyms: hemopoietic stem cell migration
Parent terms: is a cell migration
Child terms with annotated genes: hematopoietic stem cell migration to bone marrow (1)
